Gene set: DISTAL AXON
Species: Homo sapiens
Database: Enrichr library COMPARTMENTS Curated 2025
Set type: proteins located in a subcellular compartment
Resource: https://compartments.jensenlab.org/Search

Genes (143):
- COPA (coat protein complex I subunit alpha)
- CDK5 (cyclin dependent kinase 5)
- MYO5A (myosin VA)
- DCC (DCC netrin 1 receptor)
- RAB5A (RAB5A, member RAS oncogene family)
- BASP1 (brain abundant membrane attached signal protein 1)
- AP3D1 (adaptor related protein complex 3 subunit delta 1)
- KCNC4 (potassium voltage-gated channel subfamily C member 4)
- CPLX1 (complexin 1)
- SYNJ1 (synaptojanin 1)
- MYO9A (myosin IXA)
- ZFYVE27 (zinc finger FYVE-type containing 27)
- SHANK2 (SH3 and multiple ankyrin repeat domains 2)
- THY1 (Thy-1 cell surface antigen)
- BRSK2 (BR serine/threonine kinase 2)
- FRMD7 (FERM domain containing 7)
- NEO1 (neogenin 1)
- STMN2 (stathmin 2)
- EXOC4 (exocyst complex component 4)
- CXADR (CXADR cell adhesion molecule)
- STX3 (syntaxin 3)
- L1CAM (L1 cell adhesion molecule)
- IQGAP1 (IQ motif containing GTPase activating protein 1)
- SLC4A10 (solute carrier family 4 member 10)
- PTPRU (protein tyrosine phosphatase receptor type U)
- MAPT (microtubule associated protein tau)
- SNAP25 (synaptosome associated protein 25)
- NRSN1 (neurensin 1)
- KCNC3 (potassium voltage-gated channel subfamily C member 3)
- PENK (proenkephalin)
- FSCN1 (fascin actin-bundling protein 1)
- TBC1D24 (TBC1 domain family member 24)
- CLASP2 (cytoplasmic linker associated protein 2)
- CDK5R2 (cyclin dependent kinase 5 regulatory subunit 2)
- PACSIN1 (protein kinase C and casein kinase substrate in neurons 1)
- RAB3A (RAB3A, member RAS oncogene family)
- ERC2 (ELKS/RAB6-interacting/CAST family member 2)
- TRPV4 (transient receptor potential cation channel subfamily V member 4)
- CABP4 (calcium binding protein 4)
- TUBB3 (tubulin beta 3 class III)
- PTPRN (protein tyrosine phosphatase receptor type N)
- KCNA2 (potassium voltage-gated channel subfamily A member 2)
- FMR1 (fragile X messenger ribonucleoprotein 1)
- CDHR3 (cadherin related family member 3)
- NRXN1 (neurexin 1)
- OLFM1 (olfactomedin 1)
- CPLX3 (complexin 3)
- SNCG (synuclein gamma)
- SLC18A2 (solute carrier family 18 member A2)
- GPER1 (G protein-coupled estrogen receptor 1)
- BRSK1 (BR serine/threonine kinase 1)
- AAK1 (AP2 associated kinase 1)
- CIB1 (calcium and integrin binding 1)
- METAP2 (methionyl aminopeptidase 2)
- LRRTM1 (leucine rich repeat transmembrane neuronal 1)
- PSEN1 (presenilin 1)
- FGF13 (fibroblast growth factor 13)
- ZNF804A (zinc finger protein 804A)
- TWF2 (twinfilin actin binding protein 2)
- KLC1 (kinesin light chain 1)
- GPM6A (glycoprotein M6A)
- GRIK3 (glutamate ionotropic receptor kainate type subunit 3)
- NMU (neuromedin U)
- ALS2 (alsin Rho guanine nucleotide exchange factor ALS2)
- UNC13C (unc-13 homolog C)
- ANG (angiogenin)
- NTS (neurotensin)
- ADGRL1 (adhesion G protein-coupled receptor L1)
- CALB1 (calbindin 1)
- PRRT2 (proline rich transmembrane protein 2)
- DOCK7 (dedicator of cytokinesis 7)
- CALB2 (calbindin 2)
- PDYN (prodynorphin)
- SETX (senataxin)
- SLC8A2 (solute carrier family 8 member A2)
- KCNC1 (potassium voltage-gated channel subfamily C member 1)
- CDH8 (cadherin 8)
- SCN9A (sodium voltage-gated channel alpha subunit 9)
- PRSS12 (serine protease 12)
- SLC18A1 (solute carrier family 18 member A1)
- DTNBP1 (dystrobrevin binding protein 1)
- FKBP4 (FKBP prolyl isomerase 4)
- HSP90AA1 (heat shock protein 90 alpha family class A member 1)
- SNCA (synuclein alpha)
- SLC8A3 (solute carrier family 8 member A3)
- CPLX2 (complexin 2)
- LRRK2 (leucine rich repeat kinase 2)
- NTRK2 (neurotrophic receptor tyrosine kinase 2)
- ACOD1 (aconitate decarboxylase 1)
- ABITRAM (actin binding transcription modulator)
- KIF5C (kinesin family member 5C)
- NPFF (neuropeptide FF-amide peptide precursor)
- DPYSL3 (dihydropyrimidinase like 3)
- GPRIN1 (G protein regulated inducer of neurite outgrowth 1)
- DSCAM (DS cell adhesion molecule)
- FKBP15 (FKBP prolyl isomerase family member 15)
- PTK2B (protein tyrosine kinase 2 beta)
- SLC18A3 (solute carrier family 18 member A3)
- UNC13A (unc-13 homolog A)
- RTN4R (reticulon 4 receptor)
- AUTS2 (activator of transcription and developmental regulator AUTS2)
- GHRH (growth hormone releasing hormone)
- COBL (cordon-bleu WH2 repeat protein)
- DBN1 (drebrin 1)
- CPLX4 (complexin 4)
- USP9X (ubiquitin specific peptidase 9 X-linked)
- KCNC2 (potassium voltage-gated channel subfamily C member 2)
- SLC8A1 (solute carrier family 8 member A1)
- CRHR2 (corticotropin releasing hormone receptor 2)
- RORA (RAR related orphan receptor A)
- DVL1 (dishevelled segment polarity protein 1)
- FLRT3 (fibronectin leucine rich transmembrane protein 3)
- KIF21A (kinesin family member 21A)
- TOR1A (torsin family 1 member A)
- TENM2 (teneurin transmembrane protein 2)
- TAOK2 (TAO kinase 2)
- FYCO1 (FYVE and coiled-coil domain autophagy adaptor 1)
- CDKL5 (cyclin dependent kinase like 5)
- NCOA3 (nuclear receptor coactivator 3)
- TPRG1L (tumor protein p63 regulated 1 like)
- SYAP1 (synapse associated protein 1)
- SLC2A13 (solute carrier family 2 member 13)
- RASGRF1 (Ras protein specific guanine nucleotide releasing factor 1)
- SNCB (synuclein beta)
- LAMP5 (lysosome associated membrane protein 5)
- OTX2 (orthodenticle homeobox 2)
- ZPR1 (ZPR1 zinc finger)
- APBB2 (amyloid beta precursor protein binding family B member 2)
- UNC13B (unc-13 homolog B)
- CRHBP (corticotropin releasing hormone binding protein)
- IGHMBP2 (immunoglobulin mu DNA binding protein 2)
- HSP90AB1 (heat shock protein 90 alpha family class B member 1)
- SLC1A1 (solute carrier family 1 member 1)
- FSCN3 (fascin actin-bundling protein 3)
- APBB1 (amyloid beta precursor protein binding family B member 1)
- OPHN1 (oligophrenin 1)
- SCGN (secretagogin, EF-hand calcium binding protein)
- PNOC (prepronociceptin)
- CDK5R1 (cyclin dependent kinase 5 regulatory subunit 1)
- SLC4A8 (solute carrier family 4 member 8)
- UNC5C (unc-5 netrin receptor C)
- KCNA1 (potassium voltage-gated channel subfamily A member 1)
- SHTN1 (shootin 1)
